Organism: Mus musculus
Source: TFLink, small- and large-scale evidence (part 3 of 4)

Targets, continued:
Mkln1, Mknk1, Mknk2, Mkrn1, Mks1, Mkx, Mlc1, Mlec, Mlf1, Mlf2, Mlh1, Mlh3, Mlkl, Mllt10, Mllt11, Mllt3, Mlst8, Mlxip, Mlxipl, Mlycd, Mmaa, Mmachc, Mmadhc, Mmd, Mmd2,
Mme, Mmel1, Mmgt1, Mmgt2, Mmp11, Mmp12, Mmp14, Mmp17, Mmp21, Mmp24, Mmp8, Mmp9, Mmrn1, Mms19, Mnd1, Mns1, Mnt, Mnx1, Moap1, Mob1a, Mob1b, Mob2, Mob3a, Mob3b, Mob3c,
Mob4, Mocs1, Mocs2, Mocs3, Mogat2, Mogs, Mon1b, Mon2, Morc1, Morc2a, Morf4l1, Morf4l2, Morn1, Morn2, Morn3, Morn4, Morn5, Mospd3, Mov10, Mov10l1, Mpc1, Mpc2, Mpdu1, Mpdz, Mpg,
Mphosph10, Mphosph6, Mphosph8, Mphosph9, Mpi, Mplkip, Mpnd, Mpo, Mpp2, Mpped1, Mpped2, Mprip, Mpst, Mpv17, Mpv17l, Mpv17l2, Mpz, Mpzl1, Mpzl2, Mpzl3, Mrap, Mras, Mre11a, Mrgbp, Mrgpra6,
Mrgpra9, Mrgpre, Mrgprg, Mri1, Mrm1, Mrm3, Mrnip, Mroh1, Mroh2a, Mroh3, Mroh6, Mroh7, Mroh8, Mrpl1, Mrpl10, Mrpl11, Mrpl12, Mrpl13, Mrpl14, Mrpl15, Mrpl16, Mrpl17, Mrpl18, Mrpl19, Mrpl2,
Mrpl20, Mrpl21, Mrpl27, Mrpl28, Mrpl3, Mrpl30, Mrpl32, Mrpl33, Mrpl34, Mrpl35, Mrpl37, Mrpl38, Mrpl39, Mrpl41, Mrpl42, Mrpl43, Mrpl44, Mrpl47, Mrpl48, Mrpl49, Mrpl51, Mrpl52, Mrpl55, Mrpl57, Mrpl58,
Mrpl9, Mrps10, Mrps12, Mrps14, Mrps15, Mrps16, Mrps17, Mrps18a, Mrps18b, Mrps18c, Mrps2, Mrps21, Mrps22, Mrps24, Mrps26, Mrps27, Mrps31, Mrps33, Mrps34, Mrps35, Mrps5, Mrps7, Mrps9, Mrrf, Mrs2,
Mrtfa, Mrtfb, Mrto4, Ms4a1, Ms4a3, Ms4a6b, Ms4a6d, Ms4a7, Msantd1, Msantd2, Msantd3, Msc, Msh2, Msh3, Msh4, Msh5, Msh6, Msl1, Msl2, Msl3l2, Msmo1, Msn, Msrb1, Msrb3, Mst1,
Mst1r, Msx1, Msx2, Mt-Cyb, Mt1, Mta1, Mta2, Mta3, Mtap, Mtarc1, Mtarc2, Mtbp, Mtch1, Mtch2, Mtcl1, Mtcl2, Mtco1, Mtco2, Mtcp1, Mtdh, Mterf2, Mterf3, Mterf4, Mtf1, Mtf2,
Mtfmt, Mtfp1, Mtfr1, Mtfr1l, Mtfr2, Mtg1, Mtg2, Mthfd2l, Mthfr, Mthfsd, Mtif2, Mtln, Mtmr1, Mtmr10, Mtmr11, Mtmr12, Mtmr14, Mtmr2, Mtmr4, Mtmr6, Mtmr9, Mtnd1, Mtnd2, Mtnd5, Mtnd6,
Mto1, Mtpn, Mtr, Mtres1, Mtrf1l, Mtrr, Mtss1, Mtss2, Mttp, Mtus1, Mtx1, Mtx2, Mtx3, Muc1, Muc2, Muc4, Muc5b, Muc6, Mucl2, Mul1, Mus81, Musk, Mutyh, Mvb12a, Mvb12b,
Mvd, Mvk, Mxd1, Mxd3, Mxd4, Mxi1, Mxra7, Mxra8, Myadm, Mybbp1a, Mybl2, Mybpc1, Mybpc2, Myc, Mycbp, Mycbp2, Mycbpap, Mycl, Mycn, Myct1, Mydgf, Myg1, Myh10, Myh13, Myh14,
Myh3, Myh8, Myh9, Myl10, Myl12a, Myl12b, Myl3, Myl4, Myl6, Myl6b, Myl9, Mylip, Mylk2, Mylk3, Mylk4, Mymk, Mymx, Mynn, Myo10, Myo15a, Myo15b, Myo18a, Myo18b, Myo19, Myo1b,
Myo1c, Myo1e, Myo1f, Myo1g, Myo1h, Myo3b, Myo5a, Myo5b, Myo6, Myo7a, Myo7b, Myo9a, Myo9b, Myocd, Myog, Myom2, Myorg, Myoz3, Mypn, Mysm1, Myt1, Myzap, Mzf1, Mzt1, N4bp1,
N4bp2, N4bp2l1, N4bp2l2, N4bp3, Naa12, Naa15, Naa16, Naa20, Naa25, Naa30, Naa35, Naa38, Naa50, Naa60, Naaa, Naalad2, Naaladl1, Nab1, Nab2, Nabp1, Nabp2, Nacad, Nacc1, Nadk, Nadk2,
Nadsyn1, Nae1, Naf1, Naglu, Nagpa, Nags, Naif1, Naip6, Nampt, Nanos2, Nanp, Nans, Nap1l4, Napa, Napb, Napepld, Napsa, Narf, Nars1, Nars2, Nasp, Nat10, Nat14, Nat8f1, Nat8l,
Nat9, Natd1, Nav1, Nav2, Nav3, Naxd, Naxe, Nbea, Nbeal1, Nbeal2, Nbr1, Ncam1, Ncapd2, Ncapg, Ncapg2, Ncaph, Ncaph2, Ncbp1, Ncbp2, Ncbp2as2, Ncbp3, Nccrp1, Ncdn, Nceh1, Ncf2,
Ncf4, Nck1, Nck2, Nckap1, Nckap5, Nckipsd, Ncln, Ncmap, Ncoa2, Ncoa4, Ncoa5, Ncoa6, Ncoa7, Ncor2, Ncr1, Ndc1, Ndc80, Nde1, Ndel1, Ndfip1, Ndfip2, Ndnf, Ndor1, Ndrg1, Ndrg2,
Ndrg3, Ndrg4, Ndst2, Ndst3, Ndufa10, Ndufa11, Ndufa12, Ndufa13, Ndufa2, Ndufa3, Ndufa6, Ndufa7, Ndufa9, Ndufab1, Ndufaf1, Ndufaf3, Ndufaf5, Ndufaf6, Ndufaf7, Ndufaf8, Ndufb10, Ndufb2, Ndufb3, Ndufb4, Ndufb5,
Ndufb6, Ndufb7, Ndufb8, Ndufb9, Ndufc1, Ndufc2, Ndufs1, Ndufs2, Ndufs3, Ndufs4, Ndufs5, Ndufs6, Ndufs7, Ndufs8, Ndufv1, Ndufv2, Nebl, Necab2, Necab3, Necap1, Necap2, Nectin2, Nedd1, Nedd4, Nedd8,
Nedd9, Nefm, Neil1, Neil3, Nek1, Nek2, Nek4, Nek5, Nek6, Nek7, Nek8, Nek9, Nelfa, Nelfb, Nelfcd, Nelfe, Nemf, Nemp1, Nemp2, Nenf, Nes, Net1, Neurl1a, Neurl2, Neurl3,
Nexn, Nf2, Nfam1, Nfasc, Nfat5, Nfatc2, Nfatc2ip, Nfatc3, Nfatc4, Nfe2l1, Nfe2l2, Nfe2l3, Nfia, Nfib, Nfic, Nfil3, Nfix, Nfkb1, Nfkb2, Nfkbia, Nfkbib, Nfkbid, Nfkbie, Nfkbil1, Nfkbiz,
Nfrkb, Nfs1, Nfu1, Nfx1, Nfxl1, Nfya, Nfyb, Nfyc, Ngf, Ngly1, Ngp, Ngrn, Nherf1, Nherf2, Nhlh1, Nhlrc1, Nhlrc2, Nhlrc3, Nhsl1, Niban1, Niban2, Niban3, Nicn1, Nid2, Nif3l1,
Nifk, Nin, Ninj1, Ninj2, Ninl, Nip7, Nipa2, Nipal1, Nipal3, Nipbl, Nipsnap2, Nipsnap3a, Nipsnap3b, Nisch, Nit1, Nit2, Nkapd1, Nkapl, Nkd1, Nkiras1, Nkiras2, Nkrf, Nktr, Nkx2-1, Nkx6-3,
Nle1, Nlgn2, Nlgn3, Nlk, Nln, Nlrc3, Nlrc5, Nlrp10, Nlrp1a, Nlrp1b, Nlrp3, Nlrp6, Nlrx1, Nmb, Nmbr, Nmd3, Nme1, Nme2, Nme3, Nme4, Nme7, Nme8, Nme9, Nmi, Nmnat2,
Nmnat3, Nmral1, Nmrk1, Nmt1, Nmt2, Nmu, Nnmt, Nnt, Noa1, Noazfp, Nob1, Noc2l, Noc4l, Noct, Nod2, Nol10, Nol11, Nol12, Nol4, Nol4l, Nol6, Nol7, Nol8, Nol9, Nolc1,
Nom1, Nomo1, Nono, Nop10, Nop14, Nop16, Nop2, Nop53, Nop56, Nop58, Nop9, Nopchap1, Nos1, Nos1ap, Nostrin, Notch1, Notch4, Noto, Notum, Noxo1, Noxred1, Npas2, Npat, Npc2, Npdc1,
Npepl1, Npepps, Npff, Nphp1, Nphp4, Nphs1, Nploc4, Npm1, Npnt, Nppb, Nppc, Npr1, Npr2, Nprl2, Nprl3, Nptn, Nr1d1, Nr1d2, Nr1h2, Nr1h3, Nr1h5, Nr2c1, Nr2c2, Nr2c2ap, Nr2f1,
Nr2f6, Nr3c2, Nr4a1, Nr4a2, Nr4a3, Nr5a1, Nr5a2, Nr6a1, Nradd, Nrap, Nrarp, Nras, Nrbf2, Nrbp1, Nrbp2, Nrdc, Nrde2, Nrf1, Nrg2, Nrg4, Nrgn, Nrip1, Nrip2, Nrip3, Nrl,
Nrn1l, Nrp1, Nrros, Nrsn1, Nrtn, Nrxn1, Nrxn3, Nsa2, Nsd2, Nsd3, Nsf, Nsfl1c, Nsg1, Nsg2, Nsl1, Nsmaf, Nsmce1, Nsmce2, Nsmce3, Nsmce4a, Nsmf, Nsrp1, Nsun2, Nsun3, Nsun4,
Nsun5, Nsun6, Nt5c, Nt5c1a, Nt5c2, Nt5c3, Nt5c3b, Nt5dc3, Nt5el, Nt5m, Ntan1, Ntf3, Nthl1, Ntm, Ntmt1, Ntn1, Ntn3, Ntn4, Ntn5, Ntng1, Ntng2, Ntpcr, Ntrk1, Nts, Nuak1,
Nuak2, Nub1, Nubp1, Nubp2, Nubpl, Nucb1, Nucb2, Nucks1, Nucleolin, Nudc, Nudcd1, Nudcd2, Nudcd3, Nudt1, Nudt12, Nudt13, Nudt16, Nudt16l1, Nudt17, Nudt18, Nudt19, Nudt2, Nudt21, Nudt22, Nudt3,
Nudt5, Nudt6, Nudt7, Nudt9, Nufip1, Nufip2, Nuggc, Numa1, Numb, Nup107, Nup133, Nup153, Nup160, Nup188, Nup205, Nup210, Nup210l, Nup214, Nup35, Nup37, Nup42, Nup50, Nup54, Nup58, Nup85,
Nup88, Nup93, Nupr1, Nupr2, Nus1, Nusap1, Nutf2, Nvl, Nwd1, Nxf1, Nxf7, Nxnl2, Nxpe2, Nxpe4, Nxph1, Nxt1, Nxt2, Nyap1, Oacyl, Oaf, Oard1, Oas1d, Oas2, Oasl1, Oasl2,
Oat, Oaz1, Oaz2, Obi1, Obox8, Obp1a, Obscn, Obsl1, Oc90, Ocel1, Ociad1, Ociad2, Ocln, Ocrl, Ocstamp, Odad1, Odad3, Odad4, Odc1, Odf2, Odf2l, Odr4, Ofd1, Oga, Ogdh,
Ogdhl, Ogfod1, Ogfod2, Ogfod3, Ogfrl1, Ogg1, Ogt, Oip5, Oit3, Ola1, Olfm3, Olfm5, Olfml1, Olfml3, Omd, Omg, Omp, Onecut2, Oosp2, Opa1, Opa3, Opcml, Ophn1, Oplah, Opn1sw,
Opn3, Opn5, Oprd1, Optc, Optn, Or10a49, Or10aa1, Or10ad1b, Or10ag56, Or10ah1-ps1, Or10ak8, Or10ak9, Or10g7, Or10h28, Or10h5, Or10p22, Or10v5, Or11g2, Or12j2, Or13c7c, Or13p10, Or14j1, Or1e29, Or1e30, Or1i2,
Or1j1, Or1j16, Or1p1c, Or2ag20, Or2at4, Or2av9, Or2b11, Or2d4, Or2h2b, Or2m13, Or2t43, Or2t44, Or2t47, Or2v2, Or2w6, Or2y1, Or2y17, Or2y1b, Or2y1e, Or2y1f, Or3a1b, Or4a71, Or4b1, Or4c100, Or4c112,
Or4c11b, Or4c99, Or4d10b, Or4d2, Or4f52, Or4f61, Or4k35, Or4k37, Or4k6, Or51ac3, Or51e1, Or51k7, Or52ad1, Or52d13, Or52e2, Or52e8b, Or52h7, Or52n2c, Or52p1, Or52s19, Or52z15, Or55b4, Or5ac17, Or5ac25, Or5ak22,
Or5ak25, Or5ak4, Or5al1, Or5al6, Or5aq1, Or5aq7, Or5b118, Or5d39, Or5l13, Or5m10b, Or5p57, Or5p62, Or5p66, Or5p68, Or5t17, Or5w13, Or5w22, Or6b2b, Or6c33, Or6c38, Or6c74, Or6c75, Or6c8, Or7a36, Or7e177,
Or7g26, Or8b12i, Or8b40, Or8c16, Or8c20, Or8g28, Or8g50, Or8i2, Or8j3, Or9q1, Or9q2, Or9s13, Or9s27, Orai1, Orai2, Orai3, Orc1, Orc2, Orc3, Orc4, Orc5, Orc6, Orm1, Ormdl1, Ormdl3,
Osbp, Osbpl10, Osbpl11, Osbpl1a, Osbpl2, Osbpl5, Osbpl7, Osbpl8, Osbpl9, Oscar, Oscp1, Oser1, Osgep, Osgin2, Osm, Osr1, Ost4, Ostc, Ostf1, Ostm1, Otc, Otof, Otop1, Otop2, Otub1,
Otub2, Otud1, Otud3, Otud4, Otud5, Otud6b, Otud7b, Otulin, Otulinl, Otx1, Ovca2, Ovgp1, Oxa1l, Oxct1, Oxct2a, Oxld1, Oxnad1, Oxr1, Oxsm, Oxsr1, P2rx1, P2rx3, P2rx4, P2rx6, P2rx7,
P2ry1, P2ry12, P2ry14, P2ry2, P2ry6, P3h1, P3h2, P3h3, P3r3urf, P4ha1, P4ha2, P4hb, Pa2g4, Pabir1, Pabpc1, Pabpc1l, Pabpc4, Pabpn1, Pacc1, Pacrg, Pacrgl, Pacs1, Pacs2, Pacsin2, Pacsin3,
Padi6, Paf1, Pafah1b1, Pafah1b2, Pafah1b3, Pafah2, Pag1, Pagr1b, Paics, Paip1, Paip2, Paip2b, Pak1ip1, Pak2, Pak4, Pakap, Palb2, Palld, Palm, Pals2, Pam, Pam16, Pan2, Pan3, Pank1,
Pank2, Pank3, Pank4, Papln, Papola, Papolb, Papolg, Papss1, Paqr4, Paqr6, Paqr7, Pard3, Pard6a, Parg, Park7, Parl, Parn, Parp10, Parp11, Parp12, Parp16, Parp2, Parp3, Parp4, Parp6,
Parp8, Parp9, Parpbp, Parva, Parvb, Parvg, Pask, Pate14, Pate2, Pate6, Pate7, Patj, Patl1, Patl2, Patz1, Pax2, Pax5, Pax6, Pax8, Pax9, Paxbp1, Paxip1, Paxx, Pbdc1, Pbld1,
Pbld2, Pbrm1, Pbx1, Pbx2, Pbx3, Pbx4, Pcbd1, Pcbd2, Pcbp1, Pcbp2, Pcbp3, Pcbp4, Pcca, Pccb, Pcdh1, Pcdh10, Pcdh12, Pcdha2, Pcdha8, Pcdhac2, Pcdhga6, Pcdhga7, Pcdhgb1, Pced1a, Pcf11,
Pcgf1, Pcgf2, Pcgf3, Pcgf5, Pcid2, Pcif1, Pck2, Pclaf, Pcm1, Pcmt1, Pcmtd1, Pcmtd2, Pcna, Pcnp, Pcnt, Pcnx2, Pcnx3, Pcnx4, Pcolce, Pcp2, Pcp4l1, Pcsk7, Pcx, Pcyox1, Pcyt1a,
Pcyt1b, Pcyt2, Pdap1, Pdcd2, Pdcd2l, Pdcd4, Pdcd5, Pdcd6, Pdcd6ip, Pdcl2, Pde10a, Pde2a, Pde3b, Pde4a, Pde4b, Pde4c, Pde4d, Pde4dip, Pde5a, Pde6d, Pde6h, Pde7a, Pde7b, Pde8a, Pde8b,
Pde9a, Pdf, Pdgfa, Pdhb, Pdhx, Pdia2, Pdia3, Pdia4, Pdia5, Pdia6, Pdik1l, Pdk1, Pdk2, Pdk3, Pdk4, Pdlim1, Pdlim2, Pdlim4, Pdlim5, Pdlim7, Pdp1, Pdpk1, Pdpr, Pdrg1, Pds5a,
Pds5b, Pdss1, Pdss2, Pdxdc1, Pdyn, Pdzd11, Pdzd2, Pdzd7, Pdzk1ip1, Pdzph1, Pea15a, Peak1, Pear1, Pebp1, Pecam1, Peds1, Peg10, Peg3, Peli1, Pelo, Pelp1, Pemt, Pepd, Pepf, Per1,
Per2, Pes1, Pet117, Pex1, Pex10, Pex11b, Pex11g, Pex12, Pex13, Pex16, Pex19, Pex3, Pex5, Pex5l, Pex6, Pf4, Pfas, Pfdn1, Pfdn2, Pfdn4, Pfdn5, Pfkfb2, Pfkfb3, Pfkfb4, Pfkl,
Pfkm, Pfkp, Pfn2, Pfn4, Pgam1, Pgap2, Pgap3, Pgap6, Pgbd1, Pgbd5, Pgc, Pgd, Pgf, Pgghg, Pggt1b, Pgk1, Pgls, Pglyrp1, Pglyrp2, Pglyrp3, Pglyrp4, Pgm1, Pgm2, Pgm2l1, Pgm3,
Pgp, Pgr15l, Pgrmc1, Pgrmc2, Pgs1, Phactr1, Phactr2, Phactr3, Phactr4, Phb1, Phb2, Phc2, Phc3, Pheta1, Pheta2, Phf1, Phf11c, Phf12, Phf13, Phf14, Phf19, Phf2, Phf20, Phf20l1, Phf21a,
Phf21b, Phf24, Phf3, Phf5a, Phf7, Phf8, Phip, Phkb, Phkg1, Phkg2, Phlda1, Phlda3, Phldb1, Phldb3, Phlpp1, Phlpp2, Phospho1, Phospho2, Phox2a, Phpt1, Phrf1, Phtf2, Phxr4, Phyh, Phyhipl,
Phykpl, Pi16, Pi4k2a, Pi4k2b, Pi4ka, Pi4kb, Pianp, Pias1, Pias3, Pias4, Pibf1, Picalm, Pick1, Pid1, Pierce2, Piezo1, Piezo2, Piga, Pigb, Pigc, Pigf, Pigg, Pigh, Pigk, Pigl,
Pigm, Pign, Pigo, Pigp, Pigq, Pigr, Pigt, Pigu, Pigv, Pigw, Pigx, Pigyl, Pigz, Pih1d1, Pih1d2, Pik3ap1, Pik3c2a, Pik3c2g, Pik3c3, Pik3ca, Pik3cd, Pik3cg, Pik3ip1, Pik3r1, Pik3r2,
Pik3r3, Pik3r4, Pik3r6, Pikfyve, Pilrb1, Pilrb2, Pim2, Pim3, Pimreg, Pin1, Pin1rt1, Pink1, Pinx1, Pip4k2a, Pip4k2b, Pip4k2c, Pip4p1, Pip4p2, Pip5k1a, Pip5k1b, Pip5k1c, Pip5kl1, Pisd, Pithd1, Pitpna,
Pitpnb, Pitpnc1, Pitpnm1, Pitpnm2, Pitrm1, Pitx3, Piwil1, Piwil4, Pja2, Pkd1, Pkd1l1, Pkd1l2, Pkd2, Pkd2l1, Pkd2l2, Pkdcc, Pkhd1, Pkia, Pkig, Pklr, Pkm, Pkn1, Pkn2, Pkn3, Pknox1,
Pkp1, Pkp2, Pkp3, Pkp4, Pla1a, Pla2g10, Pla2g12a, Pla2g15, Pla2g2a, Pla2g2e, Pla2g4a, Pla2g4b, Pla2g4c, Pla2g6, Pla2g7, Pla2r1, Plaa, Plaat1, Plac1, Plag1, Plagl1, Plagl2, Plau, Plb1, Plcb2,
Plcb4, Plcd4, Plcg1, Plcg2, Plch2, Plcl1, Plcxd2, Pld1, Pld2, Pld3, Pld4, Plec, Plek, Plek2, Plekha1, Plekha2, Plekha3, Plekha4, Plekha6, Plekha7, Plekha8, Plekhb1, Plekhb2, Plekhd1, Plekhf2,
Plekhg2, Plekhg3, Plekhg5, Plekhj1, Plekhm2, Plekho2, Plgrkt, Plin2, Plin3, Plk1, Plk2, Plk3, Plk5, Plod2, Plod3, Plp1, Plp2, Plpbp, Plpp2, Plpp3, Plpp5, Plpp6, Plpp7, Plppr2, Plppr3,
Plrg1, Pls1, Plscr1, Plscr2, Plscr3, Pltp, Plvap, Plxna2, Plxnb1, Plxnb2, Plxnc1, Plxnd1, Pm20d1, Pm20d2, Pmf1, Pml, Pmm1, Pmp22, Pmpca, Pmpcb, Pms1, Pms2, Pmvk, Pnisr, Pnkd,
Pnkp, Pnma1, Pnma2, Pnma8b, Pnn, Pnp, Pnpla1, Pnpla2, Pnpla6, Pnpla7, Pnpla8, Pnpo, Pnpt1, Pnrc1, Pnrc2, Poc1a, Poc5, Podnl1, Podxl, Podxl2, Pofut1, Pofut2, Pofut4, Pogk, Poglut2,
Poglut3, Pogz, Pola1, Pola2, Polb, Pold1, Pold2, Pold3, Poldip2, Poldip3, Pole2, Pole4, Polg, Polg2, Polh, Poli, Polk, Poll, Polm, Poln, Polq, Polr1a, Polr1c, Polr1d, Polr1h,
Polr1has, Polr2a, Polr2b, Polr2c, Polr2d, Polr2f, Polr2i, Polr2j, Polr2k, Polr2l, Polr2m, Polr3a, Polr3b, Polr3c, Polr3d, Polr3e, Polr3f, Polr3g, Polr3gl, Polr3h, Polr3k, Polrmt, Pom121, Pom121l12, Pomgnt1,
Pomk, Pomp, Pomt1, Pomt2, Pon2, Pon3, Pop1, Pop4, Pop7, Popdc2, Por, Postn, Pot1a, Potefam1, Pou1f1, Pou2f1, Pou4f3, Pou5f2, Ppa1, Ppa2, Ppan, Ppard, Ppat, Ppcdc, Ppcs,
Ppdpf, Ppef2, Ppfia1, Ppfia2, Ppfia3, Ppfia4, Ppfibp1, Pphln1, Ppia, Ppib, Ppid, Ppie, Ppif, Ppig, Ppih, Ppil3, Ppil4, Ppip5k1, Ppip5k2, Ppm1a, Ppm1b, Ppm1d, Ppm1f, Ppm1g, Ppm1h,
Ppm1j, Ppm1k, Ppm1l, Ppm1m, Ppme1, Ppox, Ppp1cb, Ppp1cc, Ppp1r11, Ppp1r12a, Ppp1r12c, Ppp1r13b, Ppp1r14c, Ppp1r15a, Ppp1r15b, Ppp1r16a, Ppp1r16b, Ppp1r17, Ppp1r18, Ppp1r2, Ppp1r21, Ppp1r27, Ppp1r35, Ppp1r36dn, Ppp1r37,
Ppp1r3e, Ppp1r42, Ppp1r7, Ppp1r8, Ppp1r9a, Ppp2cb, Ppp2r1a, Ppp2r1b, Ppp2r2a, Ppp2r2d, Ppp2r3a, Ppp2r3c, Ppp2r3d, Ppp2r5a, Ppp2r5b, Ppp2r5e, Ppp3ca, Ppp3cb, Ppp3cc, Ppp3r1, Ppp4c, Ppp4r1, Ppp4r2, Ppp4r3a, Ppp4r3b,
Ppp4r4, Ppp5c, Ppp6r1, Ppp6r2, Ppp6r3, Pprc1, Ppt1, Pptc7, Ppwd1, Ppy, Pqbp1, Pradc1, Prag1, Pramel17, Pramel7, Prc1, Prcc, Prcd, Prcp, Prdm1, Prdm11, Prdm15, Prdm16, Prdm2, Prdm4,
Prdm6, Prdm8, Prdm9, Prdx1, Prdx2, Prdx3, Prdx5, Prdx6, Preb, Prelid1, Prelid2, Prelid3a, Prep, Prex1, Prf1, Prg2, Prim1, Primpol, Prkab1, Prkab2, Prkaca, Prkacb, Prkag1, Prkag2, Prkar1a,
Prkar1b, Prkar2a, Prkar2b, Prkca, Prkcb, Prkcd, Prkce, Prkci, Prkcq, Prkcsh, Prkcz, Prkd2, Prkdc, Prkg1, Prkg2, Prkn, Prkrip1, Prl2c1, Prl3c1, Prmt2, Prmt3, Prmt5, Prmt6, Prmt7, Prmt9,
Prn, Prnd, Prnp, Prodh, Prodh2, Prok1, Prok2, Prokr1, Prom1, Prorp, Prorsd1, Pros1, Proser1, Proser3, Prox2, Prpf18, Prpf19, Prpf3, Prpf31, Prpf38a, Prpf38b, Prpf39, Prpf4, Prpf40a, Prpf40b,
Prpf8, Prps1l3, Prpsap1, Prr13, Prr14, Prr14l, Prr29, Prr5, Prr5l, Prrc1, Prrc2a, Prrc2b, Prrc2c, Prrt1, Prrt3, Prrt4, Prrx1, Prss16, Prss23, Prss34, Prss36, Prss40, Prss42, Prss43, Prss48,
Prss50, Prss51, Prss52, Prss55, Prss56, Prss57, Prtg, Prtn3, Prune1, Prune2, Prx, Prxl2a, Psap, Psat1, Psd2, Psd3, Psd4, Psen1, Psen2, Psenen, Psg16, Psg29, Psip1, Pskh1, Psma1,
Psma2, Psma3, Psma4, Psma5, Psma6, Psma7, Psmb1, Psmb2, Psmb3, Psmb4, Psmb6, Psmb9, Psmc2, Psmc3, Psmc3ip, Psmc4, Psmc5, Psmc6, Psmd1, Psmd11, Psmd12, Psmd13, Psmd14, Psmd2, Psmd3,
Psmd4, Psmd5, Psmd6, Psmd7, Psmd8, Psmd9, Psme1, Psme2, Psme3, Psme3ip1, Psme4, Psmf1, Psmg2, Psmg3, Pspc1, Psph, Pstk, Pstpip1, Pstpip2, Ptafr, Ptbp1, Ptbp3, Ptcd1, Ptcd2, Ptcd3,
Ptch1, Ptchd4, Ptcra, Ptdss2, Pten, Ptf1a, Ptgds, Ptger3, Ptger4, Ptges, Ptges2, Ptges3, Ptges3l, Ptgfrn, Ptgr2, Ptgr3, Ptgs1, Pth1r, Pth2, Ptk2, Ptk7, Ptma, Ptms, Ptov1, Ptp4a1,
Ptp4a2, Ptp4a3, Ptpa, Ptpn1, Ptpn11, Ptpn12, Ptpn14, Ptpn18, Ptpn2, Ptpn21, Ptpn22, Ptpn23, Ptpn4, Ptpn5, Ptpn6, Ptpn7, Ptpn9, Ptpra, Ptprb, Ptprc, Ptprd, Ptpre, Ptprf, Ptprg, Ptprh,
Ptprj, Ptprr, Ptpru, Ptrh2, Ptrhd1, Pts, Pttg1, Pttg1ip, Puf60, Pum2, Pura, Purb, Purg, Pus1, Pus10, Pus7, Pus7l, Pusl1, Pwwp2a, Pwwp2b, Pwwp3a, Pxk, Pxmp4, Pxn, Pxt1,
Pxylp1, Pycr3, Pygb, Pygl, Pygm, Pygo2, Pym1, Pyroxd2, Pyurf, Qars1, Qdpr, Qki, Qng1, Qpctl, Qprt, Qrfpr, Qrfprl, Qrich1, Qrich2, Qsox1, Qsox2, Qtgal, Qtman, Qtrt1, Qtrt2,
R3hcc1, R3hcc1l, R3hdm1, R3hdm2, R3hdm4, Rab10, Rab11a, Rab11fip1, Rab11fip2, Rab11fip3, Rab11fip4, Rab13, Rab14, Rab15, Rab17, Rab18, Rab1a, Rab1b, Rab20, Rab21, Rab22a, Rab23, Rab24, Rab25, Rab27a,
Rab28, Rab2b, Rab30, Rab32, Rab33b, Rab34, Rab35, Rab37, Rab38, Rab39a, Rab3a, Rab3b, Rab3d, Rab3gap1, Rab3gap2, Rab3il1, Rab40b, Rab40c, Rab42, Rab43, Rab4a, Rab4b, Rab5a, Rab5b, Rab5c,
Rab5if, Rab6a, Rab7, Rab7b, Rab8a, Rab8b, Rabac1, Rabep2, Rabepk, Rabgap1, Rabgap1l, Rabgef1, Rabggta, Rabggtb, Rabif, Rabl2, Rabl3, Rabl6, Rac1, Rac2, Racgap1, Rad1, Rad17, Rad18, Rad21,
Rad23a, Rad23b, Rad50, Rad51, Rad51ap1, Rad51b, Rad51c, Rad52, Rad54b, Rad54l, Rad54l2, Rad9b, Radil, Rae1, Raet1e, Raf1, Rag1, Rai1, Rai2, Rala, Ralb, Ralbp1, Ralgapa1, Ralgapa2, Ralgapb,
Ralgds, Ralgps1, Ralgps2, Raly, Ramac, Ramp1, Ramp2, Ran, Ranbp1, Ranbp10, Ranbp17, Ranbp2, Ranbp3, Ranbp6, Ranbp9, Rangap1, Rangrf, Rap1a, Rap1b, Rap1gap, Rap1gds1, Rap2a, Rapgef1, Rapgef2, Rapgef3,
Rapgef4, Rapgef5, Rapgef6, Raph1, Rapsn, Rara, Rarg, Rarres1, Rars1, Rars2, Rasa1, Rasa2, Rasa3, Rasa4, Rasal1, Rasal2, Rasal3, Rasd2, Rasgef1a, Rasgrf1, Rasgrp2, Rasgrp3, Rasgrp4, Rasl10b, Rasl11a,
Rassf1, Rassf2, Rassf3, Rassf4, Rassf5, Rassf7, Raver1, Raver2, Rax, Rb1, Rb1cc1, Rbak, Rbbp5, Rbbp6, Rbbp7, Rbbp8, Rbck1, Rbfox1, Rbfox2, Rbfox3, Rbks, Rbl1, Rbl2, Rbm12, Rbm14,
Rbm15, Rbm15b, Rbm17, Rbm18, Rbm19, Rbm20, Rbm22, Rbm25, Rbm26, Rbm27, Rbm28, Rbm3, Rbm33, Rbm34, Rbm38, Rbm39, Rbm4, Rbm41, Rbm42, Rbm43, Rbm44, Rbm47, Rbm48, Rbm4b, Rbm5,
Rbm6, Rbm7, Rbm8a, Rbms1, Rbms2, Rbms3, Rbmx2, Rbmxl1, Rbp2, Rbp3, Rbpj, Rbpjl, Rbpms, Rbpms2, Rbsn, Rbx1, Rc3h1, Rc3h2, Rcan1, Rcan3, Rcbtb1, Rcbtb2, Rcc1, Rcc1l, Rce1,
Rchy1, Rcl1, Rcn1, Rcn2, Rcor2, Rcor3, Rcsd1, Rcvrn, Rd3, Rdh1, Rdh16f1, Rdh5, Rdh7, Rdh8, Rdm1, Rec114, Recql, Recql4, Recql5, Reep4, Reep5, Rela, Relch, Rell1, Rell2,
Reln, Relt, Rem2, Ren1, Repin1, Reps1, Rer1, Rere, Rerg, Resf1, Resp18, Rest, Retn, Retreg2, Retreg3, Rev3l, Rex1bd, Rexo1, Rexo2, Rexo4, Rexo5, Rfc1, Rfc2, Rfc3, Rfc4,
Rfc5, Rfesd, Rffl, Rfk, Rfng, Rft1, Rftn1, Rfwd3, Rfx1, Rfx2, Rfx3, Rfx6, Rfx7, Rfx8, Rfxank, Rfxap, Rgcc, Rgl1, Rgl2, Rgma, Rgp1, Rgs1, Rgs10, Rgs11, Rgs12,
Rgs13, Rgs18, Rgs19, Rgs2, Rgs3, Rgs6, Rgs8, Rgs9bp, Rgsl1, Rhag, Rhbdd1, Rhbdd2, Rhbdd3, Rhbdf1, Rhbdf2, Rhbdl1, Rhbdl2, Rhbdl3, Rhbg, Rhd, Rheb, Rhno1, Rhoa, Rhob, Rhobtb1,
Rhobtb2, Rhoc, Rhof, Rhog, Rhoh, Rhoj, Rhoq, Rhot1, Rhot2, Ric1, Ric8a, Ric8b, Rictor, Rida, Rif1, Rigi, Riiad1, Rilp, Rilpl1, Rimbp2, Rimbp3, Rimkla, Rims1, Rims4, Rin1,
Rin2, Rin3, Rint1, Riok2, Riok3, Riox1, Riox2, Ripk1, Ripk2, Ripk3, Ripor1, Ripor2, Ripply2, Rit1, Rita1, Rlf, Rlim, Rmc1, Rmdn1, Rmdn3, Rmi1, Rmi2, Rmnd1, Rmnd5a, Rmnd5b,
Rnase1, Rnase4, Rnase6, Rnaseh1, Rnaseh2a, Rnaseh2b, Rnaseh2c, Rnasek, Rnasel, Rnd2, Rnf10, Rnf103, Rnf11, Rnf111, Rnf113a2, Rnf114, Rnf115, Rnf121, Rnf123, Rnf125, Rnf126, Rnf128, Rnf130, Rnf135, Rnf138,
Rnf139, Rnf14, Rnf141, Rnf145, Rnf146, Rnf149, Rnf157, Rnf166, Rnf167, Rnf168, Rnf169, Rnf17, Rnf170, Rnf181, Rnf182, Rnf185, Rnf187, Rnf19a, Rnf2, Rnf20, Rnf207, Rnf208, Rnf212, Rnf214, Rnf216,
Rnf217, Rnf220, Rnf224, Rnf227, Rnf24, Rnf26, Rnf31, Rnf34, Rnf38, Rnf4, Rnf40, Rnf41, Rnf43, Rnf44, Rnf5, Rnf6, Rnf7, Rnf8, Rnft1, Rnft2, Rngtt, Rnh1, Rnmt, Rnpc3, Rnpep,
Rnps1, Ro60, Robo1, Robo3, Robo4, Rock1, Rock2, Rogdi, Rom1, Romo1, Ropn1, Ropn1l, Rorc, Rp9, Rpa1, Rpa3, Rpain, Rpap1, Rpap2, Rpe, Rpf1, Rpf2, Rpgrip1, Rpgrip1l, Rph3al,
Rpia, Rpl10a, Rpl11, Rpl12, Rpl13, Rpl13a, Rpl14, Rpl15, Rpl17, Rpl18, Rpl18a, Rpl19, Rpl21, Rpl22, Rpl22l1, Rpl23, Rpl23a, Rpl24, Rpl26, Rpl27, Rpl27a, Rpl27rt, Rpl28, Rpl29, Rpl3,
Rpl30, Rpl31, Rpl32, Rpl34, Rpl35, Rpl35a, Rpl36, Rpl36a, Rpl37, Rpl37a, Rpl38, Rpl39, Rpl39l, Rpl4, Rpl41, Rpl5, Rpl6, Rpl7a, Rpl7l1, Rpl8, Rpl9, Rpl9-ps6, Rplp0, Rplp1, Rplp2,
Rpn1, Rpn2, Rpp14, Rpp25l, Rpp38, Rpp40, Rprd1a, Rprd1b, Rprd2, Rps10, Rps11, Rps12, Rps14, Rps15, Rps15a, Rps16, Rps17, Rps18, Rps18-ps6, Rps19, Rps19bp1, Rps2, Rps20, Rps21, Rps23,
Rps23rg1, Rps24, Rps26, Rps27, Rps27a, Rps27l, Rps28, Rps29, Rps3, Rps3a1, Rps4x, Rps5, Rps6, Rps6ka1, Rps6ka2, Rps6ka3, Rps6ka4, Rps6ka5, Rps6kb1, Rps6kc1, Rps7, Rps8, Rps9, Rpsa, Rptor,
Rpusd1, Rpusd2, Rpusd4, Rrad, Rraga, Rragc, Rragd, Rras, Rras2, Rrbp1, Rreb1, Rrm1, Rrm2, Rrm2b, Rrn3, Rrp1, Rrp12, Rrp15, Rrp1b, Rrp36, Rrp7a, Rrp8, Rrp9, Rrs1, Rsad1,
Rsad2, Rsbn1, Rsbn1l, Rsf1, Rsl1d1, Rsl24d1, Rsph1, Rsph10b, Rsph3b, Rsph6a, Rspo1, Rspry1, Rsrc1, Rsrc2, Rsrp1, Rsu1, Rtca, Rtcb, Rtel1, Rtf1, Rtf2, Rtl5, Rtn1, Rtn3, Rtn4,
Rtp3, Rubcn, Rufy1, Rufy2, Rufy3, Rundc1, Rundc3a, Runx1, Runx1t1, Runx2, Runx3, Rusc1, Rusc2, Rusf1, Ruvbl1, Ruvbl2, Rwdd1, Rwdd2a, Rwdd3, Rwdd4a, Rxfp1, Rxra, Rxrb, Rxrg, Rxylt1,
Rybp, Ryk, Ryr1, Ryr3, S100a10, S100a14, S100a16, S100a2, S100a3, S100a4, S100a5, S100a6, S100a8, S100pbp, S1pr1, S1pr3, Saal1, Sac3d1, Sack1d, Sack1e, Sacm1l, Sacs, Sae1, Safb, Safb2,
Samd10, Samd13, Samd14, Samd4, Samd5, Samd7, Samd8, Samhd1, Samm50, Samsn1, Samtor, Sanbr, Sap25, Sap30, Sap30bp, Sap30l, Sapcd1, Sapcd2, Sar1a, Sar1b, Saraf, Sardh, Sarm1, Sarnp, Sars2,
Sart1, Sart3, Sash1, Satb1, Satb2, Sav1, Saxo1, Saxo6, Saysd1, Sbds, Sbf1, Sbf2, Sbno1, Sbno2, Sc5d, Scaf1, Scaf11, Scaf4, Scaf8, Scamp2, Scamp4, Scand1, Scap, Scara5, Scarb1,
Scarb2, Scarf1, Scd1, Scd2, Scd3, Scfd1, Scfd2, Scg3, Scg5, Scgb1c1, Scgb2b21, Scgb2b3, Schip1, Scin, Sclt1, Scly, Scmh1, Scml4, Scn11a, Scn1a, Scn4b, Scn7a, Scn8a, Scnm1, Scnn1g,
Sco1, Sco2, Scp2, Scrib, Scrn1, Scrn3, Scrt1, Scube2, Scyl1, Scyl2, Sdad1, Sdc2, Sdc4, Sdcbp, Sdcbp2, Sdccag8, Sde2, Sdf2, Sdf2l1, Sdf4, Sdha, Sdhaf2, Sdhaf4, Sdhb, Sdhc,
Sdhd, Sdk2, Sdr16c5, Sdr39u1, Sdr42e1, Sec11a, Sec11c, Sec13, Sec14l1, Sec14l2, Sec14l4, Sec16a, Sec16b, Sec22a, Sec22b, Sec22c, Sec23a, Sec23b, Sec23ip, Sec24a, Sec24d, Sec31a, Sec61a1, Sec61a2, Sec61b,
Sec61g, Sec62, Sec63, Secisbp2, Secisbp2l, Sectm1a, Sectm1b, Seh1l, Sel1l, Selenbp1, Selenbp2, Selenof, Selenoi, Selenok, Selenom, Selenon, Selenoo, Selenop, Selenos, Selenot, Selenov, Selenow, Sell, Selplg, Sem1

Transcription factor: Tal1 (T cell acute lymphocytic leukemia 1)
